DNA polymerase binding (GO:0070182)
Mus musculus, miEAA, GO Annotations indirect mature

microRNAs (27):
mmu-miR-15a-5p, mmu-miR-694, mmu-miR-142a-3p, mmu-miR-181d-5p, mmu-miR-7b-5p, mmu-miR-324-3p, mmu-miR-362-3p, mmu-miR-290a-5p, mmu-miR-466i-3p, mmu-miR-362-5p, mmu-miR-541-5p, mmu-miR-181b-5p, mmu-miR-212-3p, mmu-miR-292a-5p, mmu-miR-216a-5p, mmu-miR-329-3p, mmu-miR-181a-5p, mmu-miR-466f-3p, mmu-miR-543-3p, mmu-miR-129-5p, mmu-miR-216b-5p, mmu-miR-376a-3p, mmu-miR-190a-5p, mmu-miR-181c-5p, mmu-miR-297a-5p,
mmu-miR-377-3p, mmu-miR-136-5p
